rno-miR-105
Rattus norvegicus, miRDB v6.0

Method: targets predicted by MirTarget, scored from 50 to 100; a score above 80 is most likely real

Predicted targets, score 80 to 90 (55):
Asf1a, Nsrp1, Ect2, Cnot6l, Pde3b, Ryr2, Marchf8, Usp24, Zfp362, Mpc1, Pbx3, Marchf11, Adi1, Tnrc18, Zfpm2, Zfp367, Cdca7, Vldlr, Sar1b, Rab11a, Kdm1b, Hacd3, Map3k14, Zbtb44, Fam168b,
Ap5m1, Bloc1s5, Kif26b, Lhx8, Dcun1d4, Ambn, Ptpn21, Tmtc2, Dcaf6, E2f7, Cpeb1, Lefty1, Sdc1, Kmt5b, Zfp9, Rab5c, Nr4a3, Dcdc2a, Tfap4, Prdm4, Elavl2, Ash1l, Spop, Slain1, Ak2,
Drd1, Gpatch11, Cib2, Twf1, Rragd

Predicted targets, score 90 to 100 (33):
- Arhgap30 (Rho GTPase activating protein 30)
- Asf1b (anti-silencing function 1B histone chaperone)
- B3galt2 (Beta-1,3-galactosyltransferase 2)
- Bcl11b (BCL11 transcription factor B)
- Btg1 (BTG anti-proliferation factor 1)
- Cep55 (centrosomal protein 55)
- Ednrb (endothelin receptor type B)
- F3 (coagulation factor III, tissue factor)
- Gpr158 (G protein-coupled receptor 158)
- Gpr6 (G protein-coupled receptor 6)
- Hectd2 (HECT domain E3 ubiquitin protein ligase 2)
- Kif13a (kinesin family member 13A)
- Kpna2 (karyopherin subunit alpha 2)
- Lats2 (large tumor suppressor kinase 2)
- Micu1 (mitochondrial calcium uptake 1)
- Myrf (myelin regulatory factor)
- Nr2c2 (nuclear receptor subfamily 2, group C, member 2)
- Oxr1 (oxidation resistance 1)
- Polq (DNA polymerase theta)
- Prrg1 (proline rich and Gla domain 1)
- Ptpn4 (protein tyrosine phosphatase, non-receptor type 4)
- Rab22a (RAB22A, member RAS oncogene family)
- Rb1cc1 (RB1-inducible coiled-coil 1)
- Rbl2 (RB transcriptional corepressor like 2)
- Rock2 (Rho-associated coiled-coil containing protein kinase 2)
- Rsbn1 (round spermatid basic protein 1)
- Slf1 (SMC5/6 complex localization factor 1)
- Tiam1 (TIAM Rac1 associated GEF 1)
- Tle4 (TLE family member 4, transcriptional corepressor)
- Tmub2 (transmembrane and ubiquitin-like domain containing 2)
- Ugt2b15 (UDP glucuronosyltransferase family 2 member B15)
- Wdr37 (WD repeat domain 37)
- Zbtb11 (zinc finger and BTB domain containing 11)
